POU3F4 (POU class 3 homeobox 4)
Homo sapiens, ChEA3 tissue library, colon

Content: genes co-expressed with the factor in samples of this tissue

Co-expressed genes (300):
DBX1, OTP, SLITRK2, DBX2, CFC1, NEUROG1, PPP1R17, HOXB1, INA, CDH20, IGDCC3, NCAN, NNAT, CRABP1, LRRN1, SLIT1, NEUROD4, GRIA2, SPSB4, NPPB, SORCS3, PRSS3P2, LAMP5, RHBDL3, TMEM132B,
DPYSL5, RCOR2, CTNND2, CHRNA4, CCDC184, APC2, STMN2, CRMP1, DNER, FAM181A, GDAP1L1, CAMKV, DRD2, CFC1B, HES3, P2RX3, DLL3, SEZ6L2, GREB1, KIF5C, HRH3, VSTM2L, NSG2, TMEM151B, SALL2,
IGFBPL1, ADGRA1, ASTN1, HILPDA, GPC2, DPYSL4, SYT2, CNTN2, BSN, GNG3, NCAM1, KIF5A, PCDH8, FNDC5, NHLH1, ELAVL4, PTPN5, NEFL, EFNB3, PCBP4, ECEL1, PAX6, RFX4, ST8SIA2, ELAVL3,
ATP1A3, MAP6, PRSS1, PLPPR3, KIF1A, ENO2, FABP7, SCRT2, NKAIN1, VANGL2, RGS8, SEPTIN3, PIANP, SEMA5B, SCRT1, CELSR2, MEX3A, MAP2, WNT7A, LHX5, PHF21B, CELF3, IGFBP2, C6orf118, TLCD3B,
LHX3, DCC, TAFA5, BTBD17, STMN4, DCX, FGFBP3, SBK1, SRRM4, MGAT5B, GAP43, NACAD, MYT1, RAB6B, TAGLN3, KCNC1, TMEM196, RP11-344E13.1, MSI1, SOX3, SLC1A2, LINGO1, CRB2, PRR36, FIMP1,
FAM131B, LIN28B, OLIG3, APLP1, RGMA, ST8SIA3, CLDN18, ARK2C, LCN15, RP3-403A15.5, ARNT2, REC8, NEUROG2, CACNG4, FBLL1, RAB3C, PNMA8A, PFKFB4, NKAIN4, SLC6A8, ACTL6B, ZNF423, NES, SLC18A3, TUBB2B,
CDH4, NREP, NEUROG3, CACNG7, FGF11, NELL1, SNAP25, BPIFB1, HES5, ELAVL2, POU3F3, BEX1, TMEM132E, PAK5, KRT17, ZBTB12, MAGEL2, IRX3, GRIA1, NTN1, VSTM2B, MSANTD3-TMEFF1, ASIC4, NEFM, TTYH1,
RND2, EFS, SDK2, ALDOA, ARHGAP36, SYT4, PTPRZ1, MLLT11, CRTAC1, SV2A, KLHDC8A, UBE2QL1, IGLON5, POU3F2, MAPK8IP2, MACROH2A2, PNMA2, SALL1, SLC6A5, SNAP91, PCDHB2, ADD2, SALL4, PLEKHG4B, SYT11,
TRAPPC13P1, BRSK1, CNTFR, ARHGAP33, SRY, OBSL1, RPL3P2, TUBA1A, NOVA1, PCDHA12, LRRC4B, SOX1, GDF3, SOX2, PPFIA4, IRX1, MAGED4B, XKR7, CADM4, AC104131.1, SLC17A6, SRGAP3, CTNNA2, RTN1, CSPG5,
VXN, TMEM132D, SLC32A1, SERPINA4, FAHD2P1, PNCK, C14orf132, EBF3, PRMT8, MEIS3, CA9, KIF3C, INSM1, SOX11, HIC2, TENM4, FAM219A, SHISA7, IGF2BP1, RP11-216N14.5, CERS1, MEGF10, RP11-671M22.4, TMEFF1, STOX2,
WASF3, KCNQ2, GRM2, MAPT, CNIH2, UNCX, DLG4, NKX1-1, KIF21B, VSX2, MRPL9P1, TUBB3, SHISAL2B, FOXP4, BNIP3, TUBB4A, CDKN1C, SNRPN, HS6ST1, TMSB15A, GAL3ST3, ZNF536, PRDM8, MARCKSL1, PCDHGB4,
NRXN2, ENO1, PALM, DPYSL3, FERD3L, KCNN1, IVL, LLGL1, B4GALNT4, PKIA, NIPSNAP1, CUL7, NHLH2, CARMIL3, GAREM2, SLC2A1, PNMA6A, PLD3, PTPRS, NMNAT2, CELSR3, FADS2, DISP3, FAM13A, FEZ1
